GO term: phosphomannomutase activity
Species: Gallus gallus
Database: Gene Ontology annotations
Description: Catalysis of the reaction: alpha-D-mannose 1-phosphate = D-mannose 6-phosphate.
Identifier: GO:0004615
Parent terms: is a intramolecular phosphotransferase activity
Aspect: molecular function
Evidence codes: IBA biological aspect of ancestor; IEA electronic annotation

Genes annotated directly (2):
- PMM1 (phosphomannomutase 1): enables, IEA; IBA
- PMM2 (phosphomannomutase 2): enables, IEA; IBA
